Organism: Danio rerio
Source: Alliance of Genome Resources disease annotations
Evidence codes: IEA electronic annotation

Associated genes (2):
- si:dkey-42l23.5 (si:dkey-42l23.5): marker via orthology, IEA based on Fpr2 (Rno)
- cmklrl2 (chemokine-like receptor 1 like 2): marker via orthology, IEA based on Fpr2 (Rno)

Disease: dentin caries
Identifier: DOID:10461
Synonyms: compound dental caries; dental caries extending into dentine
Parent terms: is a dental caries
